# resistance to chemicals: increased (5-fluoroorotic acid)

Organism: Saccharomyces cerevisiae S288C
Source: Saccharomyces Genome Database phenotype annotations

Genes whose perturbation gives this phenotype (3):
- HAM1 (nucleoside triphosphate pyrophosphohydrolase HAM1): overexpression, classical genetics PMID:24124444
- LOG1 (Log1p): overexpression, classical genetics PMID:18186026; overexpression, classical genetics, overexpression confers weak resistance PMID:24124444
- URA3 (orotidine-5'-phosphate decarboxylase): null, classical genetics PMID:6394957

Parent terms: is a resistance to chemicals: increased
